Set: negative regulation of plasminogen activation
Species: Homo sapiens
Database: Harmonizome dataset GO Biological Process Annotations 2023
Description: Any process that decreases the rate, frequency or extent of plasminogen activation. Plasminogen activation is the process in which plasminogen is processed to plasmin. (Gene Ontology, GO_0010757)
Link: http://amigo.geneontology.org/amigo/term/GO_0010757
Set type: biological process
Association: gene-biological process associations from curated gene annotations
Measurement: association by literature curation

Genes (7):
- PLAU (plasminogen activator, urokinase)
- SERPINE1 (serpin family E member 1)
- THBS1 (thrombospondin 1)
- SERPINF2 (serpin family F member 2)
- CTSZ (cathepsin Z)
- SERPINE2 (serpin family E member 2)
- PLAT (plasminogen activator, tissue type)
